Organism: Macaca mulatta
Source: Gene Ontology annotations
Aspect: biological process
Evidence codes: IBA biological aspect of ancestor; IEA electronic annotation

Genes annotated directly (3):
- BRINP1: involved in, IBA; IEA
- BRINP2: involved in, IBA; IEA
- BRINP3: involved in, IBA; IEA

Genes annotated directly: involved in, IEA (24):
ABCA1, ABL2, ALDH1A2, ATM, CREB1, CYP26B1, EPHA3, GSK3B, HTRA2, LTK, LYN, OSR1, PTK2B, PTK6, PTK7, RARA, RET, RXRB, SNW1, SOX9, STRA8, TESC, TLR9, WNT7B

GO term: cellular response to retinoic acid
Any process that results in a change in state or activity of a cell (in terms of movement, secretion, enzyme production, gene expression, etc.) as a result of a retinoic acid stimulus.
Identifier: GO:0071300
Synonyms: cellular response to vitamin A acid
Parent terms: is a response to retinoic acid; is a cellular response to lipid; is a cellular response to oxygen-containing compound
